Organism: Homo sapiens
Source: Harmonizome dataset GeneSigDB Published Gene Signatures
Set type: PubMedID
Association: gene-PubMedID associations by PubMedID of publication reporting gene signature
Measurement: association by data aggregation

Genes (15):
SPP1, IL6, CXCL5, FGA, PTGS2, NR4A1, CXCL1, IL36G, CCL3, MMP12, SRGN, SLPI, CXCL2, MMP3, IL1B

Set: 20138012-Table1
Study: PMID:20138012
Link: http://genesigdb.org/genesigdb/signaturedetail.jsp?signatureId=20138012-Table1
